# glutamate-cysteine ligase regulator activity

Organism: Drosophila melanogaster
Source: Gene Ontology annotations
Aspect: molecular function
Evidence codes: IBA biological aspect of ancestor; IDA direct assay

Binds to and modulates the activity of glutamate-cysteine ligase.

Genes annotated directly (1):
- Gclm (Glutamate-cysteine ligase modifier subunit): enables, IDA PMID:11698394; IDA PMID:12954617; IBA

Identifier: GO:1990609
Parent terms: is a ligase regulator activity
